Structure: retrovesicular ganglion
Species: Caenorhabditis elegans
Database: Alliance of Genome Resources curated wild-type expression
Description: Ganglion that lies at the anterior limit of the ventral nerve cord, near the ventral ganglion and nerve ring in the head posterior to the excretory pore. It is open and continuous with the region containing the motoneurons of the ventral cord. In the early L1 this ganglion holds 12 neuron cell bodies plus one neuroblast (Sulston and Horvitz, 1977; White et al., 1986). In the adult animal, the ganglion holds 20 neuron cell bodies.
Identifier: WBbt:0005656
Parent terms: is a body ganglion
Child terms with annotated genes: retrovesicular ganglion neuron (178)

Genes expressed here (36):
- rsbp-1 (Abi_C domain-containing protein): (Nematoda Life Stage, in situ reporter) PMID:22629462
- unc-116 (Kinesin heavy chain): (Nematoda Life Stage, in situ reporter) PMID:15563606
- ten-1 (EGF-like domain-containing protein;Teneurin-1;Tox-GHH domain-containing protein): (Nematoda Life Stage, in situ reporter) PMID:15936327
- fut-1 (Alpha-(1,3)-fucosyltransferase fut-1): (Nematoda Life Stage, in situ reporter) PMID:17369288
- K05B2.2 (RAB6-interacting golgin;Ras-associating domain-containing protein): (Nematoda Life Stage, in situ reporter) PMID:24098140
- let-70 (Ubiquitin-conjugating enzyme E2 2): (Nematoda Life Stage, immunohistochemistry) PMID:8670823; (Nematoda Life Stage, in situ reporter) PMID:8670823
- pges-2 (Prostaglandin E synthase 2): (Nematoda Life Stage, in situ reporter) PMID:19896965
- tba-1 (Tubulin alpha chain): (Nematoda Life Stage, immunohistochemistry) PMID:7742369
- egl-44 (TEA domain-containing protein;Transcription enhancer factor-like protein egl-44): (Nematoda Life Stage, in situ reporter) PMID:11274062
- mau-2 (Maternal uncoordinated protein 2): (Nematoda Life Stage, northern) PMID:15539489
- srv-34 (G-protein coupled receptors family 1 profile domain-containing protein): (Nematoda Life Stage, in situ reporter) PMID:29293491
- unc-16 (JNK-interacting protein): (Nematoda Life Stage, in situ reporter) PMID:11738026
- pag-3 (Zinc finger protein GFI1 homolog pag-3): (Nematoda Life Stage, immunohistochemistry) PMID:11923211
- ast-1 (Transcription factor ast-1): (Nematoda Life Stage, in situ reporter) PMID:16584723
- unc-1 (Band 7 domain-containing protein;Protein unc-1): (Nematoda Life Stage, immunohistochemistry) PMID:11287347
- daf-4 (Cell surface receptor daf-4;Serine/threonine-protein kinase receptor;receptor protein serine/threonine kinase): (Nematoda Life Stage, in situ reporter) PMID:10887089
- pes-7 (Calponin-homology (CH) domain-containing protein): (Nematoda Life Stage, in situ reporter) PMID:8364222
- srm-6 (G_PROTEIN_RECEP_F1_2 domain-containing protein;Serpentine Receptor, class M): (Nematoda Life Stage, in situ reporter) PMID:29293491
- cnd-1 (Neurogenic differentiation factor 1): (Nematoda Life Stage, in situ reporter) PMID:32601060
- acc-1 (Acetylcholine-gated chloride channel subunit acc-1;Ligand-gated ion channel 50): (Nematoda Life Stage, in situ reporter) PMID:26705699
- nhx-5 (Sodium/hydrogen exchanger): (Nematoda Life Stage, in situ reporter) PMID:12021279
- rskd-1 (PX domain-containing protein): (Nematoda Life Stage, in situ reporter) PMID:11997343
- unc-69 (Short coiled-coil protein;Short coiled-coil protein homolog): (Nematoda Life Stage, in situ reporter) PMID:16725058
- klc-2 (Kinesin light chain): (Nematoda Life Stage, in situ reporter) PMID:15563606
- sir-2.1 (NAD-dependent protein deacetylase sir-2.1): (Nematoda Life Stage, in situ reporter) PMID:19896965
- qui-1 (Protein qui-1): (Nematoda Life Stage, in situ reporter) PMID:14988722
- pnc-1 (nicotinamidase): (Nematoda Life Stage, in situ reporter) PMID:24753121
- col-99 (Cuticle collagen 99;Putative cuticle collagen 99): (larva Ce, in situ reporter) PMID:29550247
- str-84 (Serpentine receptor class r-10): (Nematoda Life Stage, in situ reporter) PMID:29293491
- srh-210 (pseudo): (Nematoda Life Stage, in situ reporter) PMID:29293491
- tba-8 (Tubulin alpha-8 chain): (Nematoda Life Stage, RNA in situ) PMID:7581456
- ceh-13 (Homeobox protein ceh-13): (Nematoda Life Stage, in situ reporter) PMID:32601060
- hid-1 (Protein HID1): (Nematoda Life Stage, in situ reporter) PMID:11997343
- srr-6 (ABC transmembrane type-1 domain-containing protein): (Nematoda Life Stage, in situ reporter) PMID:29293491
- snf-11 (Transporter): (Nematoda Life Stage, in situ reporter) PMID:16641366
- sel-2 (Putative neurobeachin homolog): (Nematoda Life Stage, in situ reporter) PMID:11997343

Further genes annotated to more specific terms (172):
C15C8.4, deg-3, srh-15, pdf-2, bnc-1, ceh-58, dve-1, osm-9, riok-1, unc-53, oig-1, dbl-1, unc-129, lite-1, cho-1, ceh-21, zag-1, unc-6, pha-4, nlp-7, vem-1, ace-2, gab-1, dop-3, ceh-18,
ceh-100, tba-9, ntr-2, F10E7.9, egl-43, nlp-15, lin-39, pdfr-1, fax-1, glr-4, spin-3, srm-1, lron-6, lim-6, flp-13, flp-18, odr-2, unc-9, nlp-8, flp-12, nsy-7, npr-2, acc-4, flp-1, ceh-44,
lin-41, nlp-3, unc-17, sri-18, ina-1, mig-13, ceh-48, vab-7, dkf-2, ser-2, inx-8, nmr-2, zfh-2, unc-46, unc-8, unc-55, sng-1, exc-7, ddr-2, eol-1, mab-5, flp-11, elt-1, ced-10, kin-20,
flp-3, nlp-14, lin-29, acc-2, inx-18, lin-12, srsx-12, nhr-66, wrk-1, che-7, unc-4, gakh-1, flp-7, eat-4, deg-1, hum-2, del-1, madd-4, unc-30, daf-1, unc-25, frpr-7, top-1, npr-6, ins-17,
syg-1, egl-3, lgc-53, C54D10.5, nhr-83, sru-17, magi-1, bicd-1, ceh-89, glr-5, ceh-12, npr-17, cog-1, nmr-1, ceh-82, pkc-1, lgc-37, efn-2, twk-3, cam-1, ocr-2, mom-5, plr-1, sre-4, sra-11,
npr-10, flp-22, irx-1, lgc-36, rab-6.1, cfi-1, dop-5, glr-2, ceh-39, rig-6, ceh-30, acr-2, alr-1, srab-3, npr-1, coq-8, ckr-1, ceh-6, unc-62, dmd-10, ceh-20, unc-3, acr-5, pbo-5, vab-3,
ceh-38, twk-40, lin-11, unc-80, unc-71, lev-8, dmd-5, unc-47, srb-16, ceh-88, F59E11.7, vab-15, ceh-16, dop-6, nhr-67, sup-1, unc-7, exp-1, ceh-41, plc-1, glr-1, ceh-74
